Organism: Homo sapiens
Source: DisGeNET, all sources
Class: Disease or Syndrome

Score below 0.1, mostly text-mined (54):
IFNB1 NEFL CISH MTR CSF2 LAMC2 CHI3L1 IL10 AQP4 ARG2 SERPING1 CD1C CD27 CD38 CCR6 DDT GH1 GLA GRN H2AX NR4A1 HRH1 HRH2 IFNG IGHG3
IL17A KIR2DL2 KIR2DL3 MOG NCAM1 PLXNA2 PRB1 CX3CL1 SMPD1 SPP1 STAT3 SYN1 TGFBI THBD TNFRSF1A TP53BP1 VDR NR4A3 TCL1B TOB1 CXCL13 LDB3 CSAD HRH4 IL17F
MIR181C MIR20A MARCHF11 KIR2DS2

Disease: Clinically isolated syndrome
UMLS: C2921627
